# RIPK1 human kinase ARCHS4 coexpression

Organism: Homo sapiens
Source: Enrichr library ARCHS4 Kinases Coexp
Set type: genes whose expression correlates most with the named gene across public RNA-seq samples
Resource: http://amp.pharm.mssm.edu/archs4

Genes (299):
PRKCD, IL15RA, CD274, WIPF1, EHD1, NINJ1, MYO1G, STXBP2, FURIN, RASSF5, ICAM1, GPSM3, CYBB, FLII, MYD88, EHBP1L1, ANXA11, DNM2, MED15, ARHGDIA, MAN2B1, MCL1, LILRB4, PARP12, ARHGAP45,
PARP9, AQP9, LILRB2, EFHD2, OGFR, SPHK1, TGFB1, TNFSF10, SBNO2, AP5B1, ARHGEF2, OS9, ADAM8, PML, ARAP1, JAK1, MYH9, IL6R, CEBPD, NFKB2, IQGAP1, PFKFB3, ATP10A, B4GALT5, ADGRE2,
CTSZ, METRNL, MOB3C, PPM1M, PARP10, ARHGAP27, TRIP10, PTPN1, PILRA, TNFRSF14, TMEM127, CD68, IL17RA, PLEKHO2, LGALS9, TNFRSF1B, UNC93B1, NECTIN2, LCP2, SOD2, SPI1, CYBA, TRANK1, ARRB2, MAP3K3,
IRF9, SH3BP1, ARHGAP4, IL4R, IRF7, GAA, FOSL2, WDR81, SEPTIN9, BTN3A3, LIMK2, CAPZB, RASA3, CD4, TYROBP, FMNL1, TICAM1, VAV1, SUPT6H, IGF2R, SECTM1, SUN2, C1QC, SLC15A3, ZBTB7B,
FCGRT, PACSIN2, PPP1R18, STK40, MLLT6, PSAP, IFIT1, TRADD, APOL3, ADGRE5, TMBIM1, AP5Z1, RAB43, LAMP1, SNX9, PIM3, TFE3, TOM1, KLF13, ADCY7, ZNFX1, C1QA, TEP1, TNF, SIGLEC1,
ZDHHC7, LASP1, GBP3, RIGI, ZYX, PLAUR, TLR8, TRIM21, IL13RA1, TAP2, GMIP, TDRD7, TGFBR2, CCRL2, MAPKAPK2, RELB, IL10RA, IFIT3, TNFSF12, TLN1, GPR132, NCF2, HELZ2, RELA, EPSTI1,
AOAH, ABCD1, CCR5, ADORA2A, MYO9B, TLR2, SAMD9, ZNRF2, ZC3H12A, ARHGAP31, CYTH1, TNFRSF1A, PXN, LAPTM5, CHST15, IFNGR2, WDR1, GRAMD1A, FLVCR2, THEMIS2, PARP14, BCL3, SLC6A6, MSN, CMPK2,
PIK3AP1, EMILIN2, LILRB3, APOL6, NOD2, IL1RN, TRIM25, TNFAIP2, LAP3, GNS, ITGB2, MGAT1, LYN, ARHGEF11, OASL, GBP2, PTPRJ, FFAR3, ARHGEF18, PBX2, CTDSP1, APH1A, IER3, LITAF, OAS2,
RSAD2, KHNYN, TRAPPC10, SAMD9L, IFIH1, AMPD3, CASP5, CCR1, NCF1C, PICALM, TAP1, SRC, N4BP1, SMCR8, ACOD1, TCIRG1, CTSS, HCLS1, TRAF1, HLA-E, SZRD1, GRN, PIK3R5, RAB5C, OSCAR,
ZZEF1, HAPLN3, UBE2Z, MAP2K3, ARHGAP30, DTX3L, SDF4, HLA-A, CEBPB, SLC31A2, SAMHD1, HLA-B, RAB35, IRF2, DHX58, LRP10, NPL, MMP19, ARSA, STX11, VASP, ZDHHC5, BATF2, RAPGEF1, SLC8B1,
CDKN1A, CREG1, NLRC5, EML3, SOCS3, HCK, SOCS1, RPS6KA1, GAK, NFKB1, MX2, SIRPA, RNF19B, SIGLEC9, IL27, TGOLN2, MVP, HEXB, ISY1-RAB43, DIAPH1, CHMP4B, GNAI2, HLX, ARHGEF1, PLEKHM2,
FAM107B, NADK, SLFN5, TLR4, SLAMF7, STAT6, XPO6, KCNQ1, MPEG1, ACSL1, FKBP15, NUCB1, SPSB1, GIMAP8, PARP4, SQOR, GRINA, TYMP, DRAM1, RNPEPL1, DDX60L, NIPAL4, CYTH4, TBC1D2B
